Organism: Schizosaccharomyces pombe
Source: PomBase single-locus phenotype annotations

Genes whose perturbation gives this phenotype (2):
- ddb1 (protein Ddb1): ddb1delta (deletion, microscopy) PMID:12181326
- ned1 (lipin, phosphatidate phosphatase Ned1): ned1-1 (amino_acid_mutation, Not assayed or wild type, microscopy) PMID:12376568; ned1+ (wild_type, Overexpression, microscopy) PMID:12376568

Further genes annotated to more specific terms (3):
- alp4 (gamma tubulin complex GCP2 subunit Alp4)
- alp6 (gamma tubulin complex GCP3 subunit Alp6)
- nda2 (tubulin alpha 1)

Phenotype: elongated nucleus during vegetative growth
A physical cellular phenotype observed in the vegetative growth phase of the life cycle in which the nucleus is longer than normal.
Identifier: FYPO:0000832
Synonyms: elongated nuclei during vegetative growth; long nucleus during vegetative growth
Parent terms: is a abnormal nuclear morphology during vegetative growth; is a elongated nucleus
Child terms with annotated genes: elongated, constricted nucleus (2); elongated vegetative cell with elongated oscillating nucleus (2)
